# Atf6

Organism: Mus musculus
Source: miEAA, miRTarBase mature

microRNAs (3):
- mmu-miR-216a-5p
- mmu-miR-290a-5p
- mmu-miR-292a-5p
